uracil transmembrane transporter activity
Sus scrofa, Gene Ontology annotations

Enables the transfer of uracil, 2,4-dioxopyrimidine, from one side of a membrane to the other.

Identifier: GO:0015210
Parent terms: is a pyrimidine nucleobase transmembrane transporter activity
Aspect: molecular function
Evidence codes: IEA electronic annotation

Genes annotated directly (1):
- SLC29A2 (solute carrier family 29 member 2): enables, IEA
